Organism: Homo sapiens
Source: Probes & Drugs

Targets (5):
- LEF: biochemical pActivity 6.0
- MAPT (microtubule associated protein tau): biochemical pActivity 5.38
- ATG4B (autophagy related 4B cysteine peptidase): biochemical pActivity 4.87
- RORC (RAR related orphan receptor C): biochemical pActivity 4.78
- PLA2G1B (phospholipase A2 group IB): biochemical pActivity 5.13

Compound: PD226586
